Organism: Rattus norvegicus
Source: Gene Ontology annotations
Aspect: molecular function
Evidence codes: IBA biological aspect of ancestor; IDA direct assay; IEA electronic annotation; ISO sequence orthology; ISS sequence or structural similarity

Genes annotated directly (2):
- Me1 (malic enzyme 1): enables, IDA PMID:2416344; IEA; IBA; ISO; 1 more
- Me3 (malic enzyme 3): enables, IEA; ISO

GO term: malate dehydrogenase (decarboxylating) (NADP+) activity
Catalysis of the reaction: (S)-malate + NADP+ = pyruvate + CO2 + NADPH.
Identifier: GO:0004473
Parent terms: is a malic enzyme activity; is a oxidoreductase activity, acting on the CH-OH group of donors, NAD or NADP as acceptor
